Organism: Homo sapiens
Source: DisGeNET, curated associations
Class: Disease or Syndrome

Associated genes (6):
- IL17RC (interleukin 17 receptor C): score 0.51; GENOMICS_ENGLAND, ORPHANET; 2 papers
- STAT1 (signal transducer and activator of transcription 1): score 0.50; CTD; 1 papers
- IL17F (interleukin 17F): score 0.45; ORPHANET; 1 papers
- IL17RA (interleukin 17 receptor A): score 0.44; ORPHANET; 1 papers
- TRAF3IP2 (TRAF3 interacting protein 2): score 0.32; ORPHANET; 1 papers
- CLEC7A (C-type lectin domain containing 7A): score 0.31; ORPHANET; 1 papers

Disease: Candidiasis, Chronic Mucocutaneous
UMLS: C0006845
